Set: PC(22:4(7Z,10Z,13Z,16Z)/22:5(4Z,7Z,10Z,13Z,16Z))
Species: Homo sapiens
Database: Harmonizome dataset HMDB Metabolites of Enzymes
Link: http://www.hmdb.ca/metabolites/HMDB08647
Set type: metabolite
Association: protein-metabolite associations by manual literature curation
Measurement: association by literature curation

Genes (77):
- ABCB4 (ATP binding cassette subfamily B member 4)
- APOA5 (apolipoprotein A5)
- ARFGAP1 (ARF GTPase activating protein 1)
- ATP10A (ATPase phospholipid transporting 10A (putative))
- ATP10B (ATPase phospholipid transporting 10B (putative))
- ATP10D (ATPase phospholipid transporting 10D (putative))
- ATP11A (ATPase phospholipid transporting 11A)
- ATP11B (ATPase phospholipid transporting 11B (putative))
- ATP11C (ATPase phospholipid transporting 11C (ATP11C blood group))
- ATP8A1 (ATPase phospholipid transporting 8A1)
- ATP8A2 (ATPase phospholipid transporting 8A2)
- ATP8B1 (ATPase phospholipid transporting 8B1)
- ATP8B2 (ATPase phospholipid transporting 8B2)
- ATP8B3 (ATPase phospholipid transporting 8B3)
- ATP8B4 (ATPase phospholipid transporting 8B4 (putative))
- ATP9A (ATPase phospholipid transporting 9A)
- BDH1 (3-hydroxybutyrate dehydrogenase 1)
- CEPT1 (choline/ethanolamine phosphotransferase 1)
- CHKA (choline kinase alpha)
- CHPT1 (choline phosphotransferase 1)
- CLC (Charcot-Leyden crystal galectin)
- LCAT (lecithin-cholesterol acyltransferase)
- LPCAT1 (lysophosphatidylcholine acyltransferase 1)
- LPCAT2 (lysophosphatidylcholine acyltransferase 2)
- LPCAT3 (lysophosphatidylcholine acyltransferase 3)
- LRAT (lecithin retinol acyltransferase)
- LYPLA1 (lysophospholipase 1)
- LYPLA2 (lysophospholipase 2)
- MOGAT2 (monoacylglycerol O-acyltransferase 2)
- PCTP (phosphatidylcholine transfer protein)
- PCYT1A (phosphate cytidylyltransferase 1A, choline)
- PCYT1B (phosphate cytidylyltransferase 1B, choline)
- PEBP1 (phosphatidylethanolamine binding protein 1)
- PEBP4 (phosphatidylethanolamine binding protein 4)
- PEMT (phosphatidylethanolamine N-methyltransferase)
- PITPNA (phosphatidylinositol transfer protein alpha)
- PITPNB (phosphatidylinositol transfer protein beta)
- PITPNM1 (phosphatidylinositol transfer protein membrane associated 1)
- PITPNM2 (phosphatidylinositol transfer protein membrane associated 2)
- PITPNM3 (PITPNM family member 3)
- PLA2G10 (phospholipase A2 group X)
- PLA2G12A (phospholipase A2 group XIIA)
- PLA2G12B (phospholipase A2 group XIIB)
- PLA2G15 (phospholipase A2 group XV)
- PLA2G1B (phospholipase A2 group IB)
- PLA2G2A (phospholipase A2 group IIA)
- PLA2G2C (phospholipase A2 group IIC)
- PLA2G2D (phospholipase A2 group IID)
- PLA2G2E (phospholipase A2 group IIE)
- PLA2G2F (phospholipase A2 group IIF)
- PLA2G3 (phospholipase A2 group III)
- PLA2G4A (phospholipase A2 group IVA)
- PLA2G4B (phospholipase A2 group IVB)
- PLA2G4C (phospholipase A2 group IVC)
- PLA2G4D (phospholipase A2 group IVD)
- PLA2G4E (phospholipase A2 group IVE)
- PLA2G4F (phospholipase A2 group IVF)
- PLA2G5 (phospholipase A2 group V)
- PLA2G6 (phospholipase A2 group VI)
- PLB1 (phospholipase B1)
- PLCD3 (phospholipase C delta 3)
- PLD1 (phospholipase D1)
- PLD2 (phospholipase D2)
- PLD3 (phospholipase D family member 3)
- PLD4 (phospholipase D family member 4)
- PLD6 (phospholipase D family member 6)
- PLSCR1 (phospholipid scramblase 1)
- PLSCR2 (phospholipid scramblase 2)
- PLSCR3 (phospholipid scramblase 3)
- PLSCR4 (phospholipid scramblase 4)
- PLSCR5 (phospholipid scramblase family member 5)
- PLTP (phospholipid transfer protein)
- PNPLA6 (patatin like domain 6, lysophospholipase)
- PTDSS1 (phosphatidylserine synthase 1)
- SCGB1A1 (secretoglobin family 1A member 1)
- SGMS1 (sphingomyelin synthase 1)
- SGMS2 (sphingomyelin synthase 2)
